# ROCK1

Organism: Homo sapiens
Source: Harmonizome dataset Pathway Commons Protein-Protein Interactions
Set type: interacting protein
Association: protein-protein associations from low-throughput or high-throughput protein-protein interaction data
Measurement: association by data aggregation

Rho-associated, coiled-coil containing protein kinase 1. This gene encodes a protein serine/threonine kinase that is activated when bound to the GTP-bound form of Rho. The small GTPase Rho regulates formation of focal adhesions and stress fibers of fibroblasts, as well as adhesion and aggregation of platelets and lymphocytes by shuttling between the inactive GDP-bound form and the active GTP-bound form. Rho is also essential in cytokinesis and plays a role in transcriptional activation by serum response factor. This protein, a downstream effector of Rho, phosphorylates and activates LIM kinase, which in turn, phosphorylates cofilin, inhibiting its actin-depolymerizing activity. [provided by RefSeq, Jul 2008] (NCBI Entrez Gene Database, 6093)

Genes (694):
ABI1, ABR, ACACA, ACAP2, ACSF2, ACTA1, ACTB, ACTBL2, ADD1, ADRM1, AGK, ALYREF, ANAPC7, ANKFY1, ANXA2, ANXA6, ANXA9, AP1S1, AP2A1, AP2A2, AP2B1, AP2M1, AP3B1, AP3D1, AP3M1,
AP3S1, APLP1, APPL2, ARAF, ARAP3, ARCN1, ARF6, ARFGEF1, ARFGEF2, ARFRP1, ARHGAP1, ARHGAP17, ARHGAP18, ARHGAP24, ARHGAP32, ARHGAP35, ARHGAP8, ARHGEF1, ARHGEF10L, ARHGEF2, ARHGEF26, ARL15, ARL2, ARL5A, ARL6IP1,
ARL8B, ARPC5, ARR3, ARRB1, ARRB2, ATG3, ATP5F1A, ATP5F1B, ATP6V0C, ATP6V1A, ATP6V1B2, ATP6V1C2, ATP6V1D, ATP6V1E1, ATP6V1H, ATR, BACH2, BAIAP2, BCAP31, BCLAF1, BIN1, BLOC1S1, BLOC1S2, BLOC1S4, BNIP1,
CAB39, CALD1, CALM1, CALR, CASK, CASP3, CASP7, CDC23, CDC25A, CDC34, CDC42, CDC42BPB, CDC42BPG, CDC42SE2, CDIPT, CDK1, CDK11A, CDK15, CDK5, CFL1, CHEK1, CHMP6, CHP1, CIB1, CISD2,
CKAP4, CKAP5, CLASP2, CLCN7, CLN5, CLPB, CLTA, CLTC, CNGA3, COG3, COG4, COG5, COPB1, COPB2, COPE, COPZ1, CPA1, CPLX1, CPNE8, CRMP1, CSN2, CSNK1D, CSNK2A2, CTSA, CTTN,
CUX1, DAPK3, DCTN2, DES, DGKE, DGKG, DGKH, DGKQ, DGKZ, DHRS2, DIAPH1, DKC1, DMD, DNAH3, DNM1, DNM1L, DOCK1, DOCK5, DOP1B, DPY30, DPYSL2, DTNBP1, DUSP3, DYNC1I2, DYNC1LI1,
DYNC1LI2, DYNLL1, DYNLRB1, ECSIT, EEF1A2, EFNB1, EFNB2, EFNB3, EGFR, EHD1, EHD4, EIF3I, EIF4B, ELMO3, ENAH, EPB41L2, EPB41L5, EPHB2, EPHB3, ERBB3, ERBIN, ERGIC1, ERGIC2, ERLIN2, EXOC1,
EXOC2, EXOC3, EXOC4, EXOC5, EXOC6, EXOC7, EXOC8, EXPH5, EZR, F2RL2, FASN, FERMT1, FGD3, FGD4, FHOD1, FIG4, FLII, FLNA, FNBP1L, G3BP1, GAB1, GADD45GIP1, GALC, GAPVD1, GBA1,
GBF1, GDI2, GFAP, GM2A, GNA11, GNAQ, GOLGA7, GOLIM4, GOLPH3, GOLPH3L, GOLT1B, GOPC, GOSR1, GOSR2, GPRC5A, GRTP1, GSK3B, GSN, GTPBP1, H1-10, H1-2, H2AC13, H2AC21, H2AX, H2BC17,
H3-3A, H3C2, H4C6, HAUS1, HAUS3, HAX1, HDLBP, HGS, HIP1, HIP1R, HLA-B, HNF4A, HNRNPA1, HNRNPA3, HNRNPH1, HNRNPK, HNRNPM, HNRNPU, HOOK1, HOOK2, HSP90AA1, HSP90AB1, HSPA1B, HSPA5, HSPA7,
HSPA8, HSPA9, HTT, IGF2BP2, IKBKB, ILK, INA, IRF9, IRS1, IST1, ITPK1, ITSN2, JAK1, KCTD3, KDR, KHDRBS1, KIF11, KIF26A, KIF2C, KIF3A, KIF5B, KLC1, KLC2, KLC4, KNTC1,
KTN1, LAMP1, LAMP2, LAMTOR3, LANCL1, LEMD3, LIMA1, LIMK1, LIMK2, LIN7C, LRBA, LRP1B, LRP4, LSG1, LYN, MAD2L1, MAP1B, MAP1S, MAP2K2, MAP2K3, MAP2K4, MAP3K1, MAPK1, MAPK13, MAPK14,
MAPK3, MAPK8, MAPK8IP3, MAPKAPK2, MARCKS, MBP, MCM2, MOB1B, MON2, MOSPD2, MPRIP, MSN, MTOR, MVB12A, MVP, MYBPH, MYH1, MYH10, MYH11, MYH14, MYH9, MYL12B, MYL2, MYL6, MYL9,
MYLK, MYLK2, MYLK3, MYO1C, MYO6, MYOF, NAAA, NAGLU, NAPA, NAPG, NCAPG, NCSTN, NDUFS1, NEB, NEDD1, NEK6, NEK9, NEU1, NF1, NF2, NIBAN2, NKIRAS2, NOLC1, NOP10, NOTCH1,
NPM1, NRAS, NRF1, NSF, NUCLEOLIN, NUDC, OSBP, OSBPL11, OSBPL3, OSBPL8, OXSR1, P4HB, PACSIN2, PAK1, PAK2, PAK3, PAK4, PAK5, PAK6, PARD6A, PCTP, PCYOX1, PDCD4, PDS5A, PDS5B,
PDZD8, PFKFB3, PFN1, PFN2, PGAM5, PHLDA2, PHLDA3, PICK1, PIK3C2A, PIK3R1, PIK3R2, PIK3R4, PIP5K1A, PIP5K1B, PIP5K1C, PITPNA, PITPNM1, PKM, PLA1A, PLA2G4A, PLEK2, PLEKHA1, PLEKHF2, PLIN3, PMF1,
POLR1A, POLR1C, POLR1E, POLR1G, POLR2E, POTEKP, PPIA, PPM1A, PPM1B, PPP1CA, PPP1R12A, PPP1R12B, PPP2R1B, PPP2R2A, PPT1, PRKAA1, PRKAB1, PRKAG1, PRKAR2A, PRKCZ, PRKDC, PRMT5, PSAP, PSEN1, PTCH2,
PTEN, PTK2, PTK2B, PTP4A1, PTPN1, PTPN6, PTPN9, RAB11FIP5, RAB13, RAB18, RAB1A, RAB1B, RAB20, RAB21, RAB25, RAB2A, RAB35, RAB3GAP2, RAB43, RAB5A, RAB5B, RAB7A, RAB8A, RAB9A, RABL2A,
RAC1, RALA, RALB, RANBP1, RANBP9, RANGAP1, RAP1A, RAP1GDS1, RAP2B, RB1, RBM10, RBX1, RDX, REPS1, RGS3, RHEB, RHOA, RHOB, RHOC, RHOF, RHOG, RHOT1, RHOT2, RIC8A, RIN1,
RINT1, RMND1, RND3, RPL22, RPL3, RPL6, RPL7A, RPS17, RPS2, RPS3A, RPS6KA1, RPS6KA3, RPS6KA4, RPS6KA5, RPS8, RRAS, RRAS2, RSU1, RUFY1, S100A9, SACM1L, SAG, SCAMP1, SCAMP2, SCAMP3,
SCAMP4, SCARB2, SCFD2, SCYL1, SCYL2, SDC3, SDF4, SEC22B, SEC31A, SEC61A1, SEC61B, SEC61G, SEL1L, SELENBP1, SEPTIN10, SEPTIN11, SEPTIN2, SEPTIN7, SEPTIN8, SEPTIN9, SF3B2, SFT2D2, SGK3, SH2D3A, SH3BP1,
SH3GL2, SH3GLB1, SH3GLB2, SHB, SHD, SIGMAR1, SKP1, SLC30A9, SLC9A1, SLC9A3, SMAD2, SMAD4, SMC1A, SMC3, SMC4, SMURF1, SNAP23, SNAP29, SNAPIN, SNF8, SNRPD1, SNTB2, SNX1, SNX12, SNX13,
SNX14, SNX15, SNX17, SNX2, SNX27, SNX3, SNX4, SNX5, SNX6, SNX7, SNX8, SNX9, SOX9, SPC25, SPIN1, SPTAN1, SRC, SRRM2, STAM, STARD7, STAT1, STAT3, STAT5A, STAT5B, STAT6,
STEAP3, STK38, STK38L, STK39, STOML2, STX12, STX17, STX18, STX3, STX4, STX5, STX7, STXBP2, STXBP3, STXBP5, SYK, SYNJ2BP, TAGLN2, TAOK1, TAOK3, TAP1, TAP2, TBC1D1, TBC1D10B, TBC1D15,
TBC1D17, TBC1D4, TBC1D9B, TCOF1, TELO2, TGFBRAP1, THRAP3, TJP2, TLN1, TM9SF1, TMED1, TMOD3, TMPO, TNFAIP8, TNK1, TPM4, TRAPPC3, TRAPPC4, TRAPPC5, TRIM28, TSC1, TSG101, TTC19, TTI1, TTN,
TUBA1C, TUBA3C, TUBA4A, TUBB, TUBB2A, TUBGCP2, TXLNA, UBA52, UBB, UBC, UNC93B1, URGCP, USE1, USO1, USP24, USP9X, VAC14, VAMP3, VAPA, VAPB, VASP, VEGFA, VIM, VPS11, VPS16,
VPS18, VPS25, VPS26A, VPS28, VPS29, VPS33A, VPS33B, VPS35, VPS36, VPS37B, VPS39, VPS45, VPS51, VPS52, VRK1, VTA1, VTN, WASH2P, WASHC2A, WASHC4, WASHC5, WDFY1, WDFY3, WDR77, WLS,
XPO4, XPO7, XPOT, XRCC5, YBX1, YES1, YIF1A, YKT6, YWHAB, YWHAE, YWHAG, YWHAH, YWHAQ, YWHAZ, ZFPL1, ZRANB2, ZW10, ZWILCH, ZYX

Link: http://www.ncbi.nlm.nih.gov/gene/6093
